# no Intestine WBPhenotype:0001637

Organism: Caenorhabditis elegans
Source: WormEnrichr library Phenotypes WormBase 2018
Set type: genes associated with a phenotype

Genes (28):
- apr-1 (Adenomatous polyposis coli protein;Adenomatous polyposis coli protein-related protein 1)
- dsh-2 (DiSHevelled related)
- glp-1 (glp-1/Notch intracellular domain)
- gsk-3 (Glycogen synthase kinase-3)
- lit-1 (Serine/threonine kinase NLK)
- med-1 (GATA-type domain-containing protein)
- med-2 (GATA-type domain-containing protein)
- mes-1 (Protein mes-1)
- mex-1 (C3H1-type domain-containing protein)
- mex-6 (Zinc finger protein mex-6)
- mig-14 (Protein wntless homolog)
- mig-5 (Segment polarity protein dishevelled homolog mig-5)
- mom-1 (Protein-serine O-palmitoleoyltransferase porcupine)
- mom-2 (Protein mom-2)
- mom-4 (Mitogen-activated protein kinase kinase kinase mom-4)
- mom-5 (Protein mom-5)
- par-1 (Serine/threonine-protein kinase par-1)
- par-2 (RING-type domain-containing protein)
- par-4 (Serine/threonine-protein kinase par-4)
- par-5 (14-3-3 domain-containing protein;14-3-3-like protein 1)
- pie-1 (Pharynx and intestine in excess protein 1)
- pop-1 (Protein pop-1)
- pos-1 (RNA-binding protein pos-1)
- skn-1 (BZIP domain-containing protein;Protein skinhead-1)
- spn-4 (RRM domain-containing protein)
- src-1 (Tyrosine protein-kinase src-1)
- sys-1 (Beta-catenin homolog sys-1)
- wrm-1 (Armadillo repeat-containing protein wrm-1)
